Organism: Rattus norvegicus
Source: SMPDB, Enrichment Map gene sets
Note: members projected from human orthologs

Genes (6):
- Cacnb1 (calcium voltage-gated channel auxiliary subunit beta 1)
- Abcc8 (ATP binding cassette subfamily C member 8)
- Ins2 (insulin 2)
- Slc2a2 (solute carrier family 2 member 2)
- Cacna2d2 (calcium voltage-gated channel auxiliary subunit alpha2delta 2)
- Cacna1a (calcium voltage-gated channel subunit alpha1 A)

Pathway: Glibenclamide Action Pathway
Identifier: SMP0000460
